Set: UV protection
Species: Homo sapiens
Database: Harmonizome dataset GO Biological Process Annotations 2025
Description: Any process in which an organism or cell protects itself from ultraviolet radiation (UV), which may also result in resistance to repeated exposure to UV. (Gene Ontology, GO_0009650)
Link: http://amigo.geneontology.org/amigo/term/GO:0009650
Set type: biological process
Association: gene-biological process associations from curated gene annotations
Measurement: association by literature curation

Genes (8):
- FEN1 (flap structure-specific endonuclease 1)
- GLYAT (glycine-N-acyltransferase)
- GPX1 (glutathione peroxidase 1)
- MC1R (melanocortin 1 receptor)
- MFAP4 (microfibril associated protein 4)
- SCARA3 (scavenger receptor class A member 3)
- SDF4 (stromal cell derived factor 4)
- XPA (XPA, DNA damage recognition and repair factor)
